Organism: Homo sapiens
Source: miEAA, NPInter precursor

microRNAs (1):
- hsa-mir-122

microRNA set: NONHSAG024547
